Glycogen storage disease due to glycogen branching enzyme deficiency, fatal perinatal neuromuscular form
Homo sapiens, Orphanet rare diseases and associated genes

Identifier: ORPHA:308655
Parent terms: is a Glycogen storage disease due to glycogen branching enzyme deficiency

Associated genes (1):
- GBE1 (1,4-alpha-glucan branching enzyme 1): disease-causing germline mutation(s)
